# excretory socket cell

Organism: Caenorhabditis elegans
Source: Alliance of Genome Resources curated wild-type expression

Excretory socket cell, links duct to hypodermis

Genes expressed here (5):
- spsb-1 (B30.2/SPRY domain-containing protein;SPRY domain-containing SOCS box protein 1;SPRY domain-containing SOCS box protein 4): (Nematoda Life Stage, in situ reporter) PMID:24098140
- fmo-4 (Flavin-containing monooxygenase): (Nematoda Life Stage, in situ reporter) PMID:27010030
- let-653 (Protein let-653): (Nematoda Life Stage, in situ reporter) PMID:27482894
- atf-2 (Transcription factor atf-2): (Nematoda Life Stage, in situ reporter) PMID:16310763
- ddo-3 (D-aspartate oxidase 3): (fully-elongated embryo Ce, in situ reporter) PMID:30387556; (adult Ce, in situ reporter) PMID:30387556; 1 more

Further genes annotated to more specific terms (22):
- cgt-1 (Ceramide glucosyltransferase 1)
- cuti-1 (Protein cuti-1)
- daf-6 (SSD domain-containing protein)
- dex-1 (Dendrite extension defective protein 1)
- egg-6 (Leucine-rich repeat-containing protein egg-6)
- gmap-2 (GM2 Activator Protein family member)
- grd-2 (Ground-like domain-containing protein)
- grd-6 (Ground-like domain-containing protein)
- grl-19 (Ground-like domain-containing protein)
- let-4 (Leucine-rich repeat-containing protein let-4)
- let-413 (PDZ domain-containing protein;Protein Scribble homolog let-413)
- lpr-1 (Lipocalin domain-containing protein;Lipocln_cytosolic_FA-bd_dom domain-containing protein)
- lpr-3 (Lipocalin domain-containing protein)
- mua-3 (Transmembrane cell adhesion receptor mua-3)
- nhr-25 (Nuclear hormone receptor family member nhr-25)
- nhx-3 (putative Na(+)/H(+) antiporter nhx-3)
- ptr-4 (SSD domain-containing protein)
- qua-1 (Protein qua-1)
- str-143 (Serpentine receptor class r-10)
- str-148 (Serpentine receptor class r-10;Seven TM Receptor)
- vha-12 (V-type proton ATPase subunit B 1)
- wrt-10 (WaRThog (hedgehog-like family))

Identifier: WBbt:0004534
Parent terms: is a interfacial epithelial cell; part of excretory system
Child terms with annotated genes: excretory pore (23)
